phosphatidylinositol binding
Homo sapiens, Harmonizome dataset GO Molecular Function Annotations 2025

Interacting selectively and non-covalently with any inositol-containing glycerophospholipid, i.e. phosphatidylinositol (PtdIns) and its phosphorylated derivatives. (Gene Ontology, GO_0035091)

Link: http://amigo.geneontology.org/amigo/term/GO:0035091
Set type: molecular function
Association: gene-molecular function associations from curated gene annotations
Measurement: association by literature curation

Genes (110):
AIDA, ANKFY1, APPL1, APPL2, BCAS3, BLTP2, C2CD2L, CCDC88A, CEACAM5, DENND1A, DENND1B, DENND1C, DPEP1, EEA1, EPB41, ESYT1, ESYT2, ESYT3, EXOC8, FCHO2, FES, FRMPD2, FUZ, GAP43, GPAA1,
GRAMD2A, GRB7, HIP1, HIP1R, ING3, INTU, ITPR1, ITPR2, ITPR3, LOC124905743, MAPT, MCF2L, MITD1, MPPE1, MREG, MTM1, MYO1E, NCF1, NLRP3, NUMA1, PARD3, PARD3B, PHF12, PICALM, PIGK,
PIGU, PITPNA, PITPNB, PITPNC1, PITPNM1, PITPNM2, PLEKHF1, PLEKHF2, PLEKHN1, PXK, RAG2, RCSD1, RNF34, RPH3A, RUBCN, RUBCNL, SCARB1, SCIN, SEPTIN12, SESTD1, SH3YL1, SLC9A3, SNAP91, SNX1, SNX10,
SNX11, SNX12, SNX13, SNX14, SNX16, SNX17, SNX18, SNX19, SNX2, SNX20, SNX21, SNX22, SNX24, SNX25, SNX27, SNX31, SNX33, SNX4, SNX5, SNX8, SNX9, STK39, THY1, TIPE3, TRPV1,
TULP3, WASHC2A, WASHC2C, WDFY1, WDFY3, WDPCP, WDR45, ZFYVE1, ZFYVE16, ZFYVE9
